external side of apical plasma membrane
Danio rerio, Gene Ontology annotations

The leaflet the apical region of the plasma membrane that faces the extracellular side of the cell, including any protein embedded in, attached to, or peripherally associated with it.

Identifier: GO:0098591
Parent terms: is a external side of plasma membrane; part of apical plasma membrane
Aspect: cellular component
Evidence codes: IBA biological aspect of ancestor

Genes annotated directly (1):
- lct (lactase): is active in, IBA
